heparin binding
Homo sapiens, Gene Ontology annotations

Binding to heparin, a member of a group of glycosaminoglycans found mainly as an intracellular component of mast cells and which consist predominantly of alternating alpha-(1->4)-linked D-galactose and N-acetyl-D-glucosamine-6-sulfate residues.

Identifier: GO:0008201
Parent terms: is a glycosaminoglycan binding; is a sulfur compound binding
Aspect: molecular function
Evidence codes: IBA biological aspect of ancestor; IDA direct assay; IEA electronic annotation; IMP mutant phenotype; IPI physical interaction; ISS sequence or structural similarity; NAS non-traceable author statement; TAS traceable author statement

Genes annotated directly (79):
- AAMP (angio associated migratory cell protein): enables, IDA PMID:7743515
- ADAMTSL5 (ADAMTS like 5): enables, IDA PMID:23010571
- ADGRG1 (adhesion G protein-coupled receptor G1): enables, IDA PMID:27068534; IBA; IEA
- ALK (ALK receptor tyrosine kinase): enables, IDA PMID:25605972
- ANG (angiogenin): enables, IDA PMID:10103013
- AOC1 (amine oxidase copper containing 1): enables, IDA PMID:19764817
- APOA5 (apolipoprotein A5): enables, IDA PMID:15878877; IDA PMID:17326667
- APOB (apolipoprotein B): enables, IDA PMID:16233946
- APOE (apolipoprotein E): enables, IDA PMID:2745454; IDA PMID:7635945
- AZU1 (azurocidin 1): enables, IMP PMID:11994286
- CEL (carboxyl ester lipase): enables, NAS PMID:7578248
- CFH (complement factor H): enables, IDA PMID:22471560; IEA
- CLEC3B (C-type lectin domain family 3 member B): enables, IDA PMID:10727405
- COL13A1 (collagen type XIII alpha 1 chain): enables, IDA PMID:11956183
- COL25A1 (collagen type XXV alpha 1 chain): enables, IDA PMID:15522881
- COL5A1 (collagen type V alpha 1 chain): enables, IDA PMID:2203476
- COMP (cartilage oligomeric matrix protein): enables, IDA PMID:17588949; IEA
- CTSG (cathepsin G): enables, IDA PMID:11907569
- CXCL10 (C-X-C motif chemokine ligand 10): enables, IMP PMID:18645041
- CXCL11 (C-X-C motif chemokine ligand 11): enables, IMP PMID:18645041
- CXCL13 (C-X-C motif chemokine ligand 13): enables, IDA PMID:11708770
- CXCL8 (C-X-C motif chemokine ligand 8): enables, IDA PMID:24501198
- DEFB106A (defensin beta 106A): enables, IDA PMID:24189797
- EFEMP2 (EGF-like fibulin extracellular matrix protein 2): enables, IDA PMID:23782690
- ELANE (elastase, neutrophil expressed): enables, IDA PMID:11907569
- EVA1C (eva-1 homolog C): enables, IMP PMID:19470522; IBA
- F2 (coagulation factor II, thrombin): enables, IDA PMID:20421939
- FBN1 (fibrillin 1): enables, IDA PMID:11461921
- FGF1 (fibroblast growth factor 1): enables, IMP PMID:18441324; IDA PMID:20145243
- FGF10 (fibroblast growth factor 10): enables, IDA PMID:11923311
- FGF12 (fibroblast growth factor 12): enables, IDA PMID:12815063
- FGF14 (fibroblast growth factor 14): enables, IDA PMID:12815063
- FGFBP1 (fibroblast growth factor binding protein 1): enables, TAS PMID:1885605
- FGFBP3 (fibroblast growth factor binding protein 3): enables, IDA PMID:18669637
- FGFR1 (fibroblast growth factor receptor 1): enables, IDA PMID:18480409
- FGFR4 (fibroblast growth factor receptor 4): enables, IDA PMID:18480409
- FGFRL1 (fibroblast growth factor receptor like 1): enables, IDA PMID:12813049; IMP PMID:18061161
- FN1 (fibronectin 1): enables, NAS PMID:10075919
- FSTL1 (follistatin like 1): enables, TAS PMID:7957230
- FURIN (furin, paired basic amino acid cleaving enzyme): enables, IDA PMID:34699015
- GPNMB (glycoprotein nmb): enables, IDA PMID:19350579; IEA
- HBEGF (heparin binding EGF like growth factor): enables, IMP PMID:8300582; IBA; IEA
- HDGF (heparin binding growth factor): enables, IDA PMID:26845719; TAS PMID:7929202
- HRG (histidine rich glycoprotein): enables, IDA PMID:16436387; IDA PMID:21304106; IBA
- IMPG1 (interphotoreceptor matrix proteoglycan 1): enables, ISS
- KNG1 (kininogen 1): enables, NAS PMID:12911595
- LIPH (lipase H): enables, IDA PMID:12963729; IEA
- LIPI (lipase I): enables, IDA PMID:12963729; IEA
- LPA (lipoprotein(a)): enables, NAS PMID:2531657
- LPL (lipoprotein lipase): enables, IDA PMID:11342582; IDA PMID:12573449; TAS PMID:1969408; IDA PMID:2110364
- LTF (lactotransferrin): enables, IDA PMID:11907569
- MDK (midkine): enables, IDA PMID:9384573; IEA
- MPO (myeloperoxidase): enables, IDA PMID:11907569
- NDNF (neuron derived neurotrophic factor): enables, ISS; IBA; IEA
- PAFAH1B1 (platelet activating factor acetylhydrolase 1b regulatory subunit 1): enables, ISS PMID:8028668
- PCOLCE (procollagen C-endopeptidase enhancer): enables, IDA PMID:12393877
- PCOLCE2 (procollagen C-endopeptidase enhancer 2): enables, IDA PMID:12393877
- PCSK6 (proprotein convertase subtilisin/kexin type 6): enables, IDA PMID:12535616
- PDCD5 (programmed cell death 5): enables, IDA PMID:17165023
- PF4 (platelet factor 4): enables, IDA PMID:9531587
- PRSS57 (serine protease 57): enables, IDA PMID:25156428
- PTN (pleiotrophin): enables, IDA PMID:1733956
- REG4 (regenerating family member 4): enables, IDA PMID:20692269
- RPL29 (ribosomal protein L29): enables, TAS PMID:8662616
- SELL (selectin L): enables, TAS PMID:7680663
- SELP (selectin P): enables, IDA PMID:7680663
- SERPINA5 (serpin family A member 5): enables, TAS PMID:11120760
- SERPINE2 (serpin family E member 2): enables, IDA PMID:1939253; IDA PMID:3997857; IEA
- SFRP1 (secreted frizzled related protein 1): enables, IDA PMID:10660608; IDA PMID:11741940; IDA PMID:9192640
- SLIT2 (slit guidance ligand 2): enables, IDA PMID:17062560; IBA
- TENM1 (teneurin transmembrane protein 1): enables, TAS PMID:10341219
- TGFBR3 (transforming growth factor beta receptor 3): enables, IEA; ISS PMID:1333192
- THBS1 (thrombospondin 1): enables, IDA PMID:101549; IDA PMID:8288588; IEA
- THBS2 (thrombospondin 2): enables, TAS PMID:1459996; IEA
- THBS3 (thrombospondin 3): enables, IDA PMID:8288588; IEA
- THBS4 (thrombospondin 4): enables, IDA PMID:7852353; IEA
- TMEM184A (transmembrane protein 184A): enables, ISS
- VEGFA (vascular endothelial growth factor A): enables, IMP PMID:14570917; IDA PMID:15001987; IEA
- ZNF146 (zinc finger protein 146): enables, TAS PMID:8665923

Genes annotated directly: enables, IBA (13):
- CCN1 (cellular communication network factor 1)
- CCN3 (cellular communication network factor 3)
- CCN4 (cellular communication network factor 4)
- CCN5 (cellular communication network factor 5)
- CCN6 (cellular communication network factor 6)
- COLQ (collagen like tail subunit of asymmetric acetylcholinesterase)
- LGR6 (leucine rich repeat containing G protein-coupled receptor 6)
- NELL1 (neural EGFL like 1)
- NELL2 (neural EGFL like 2)
- SLIT1 (slit guidance ligand 1)
- SLIT3 (slit guidance ligand 3)
- SMOC1 (SPARC related modular calcium binding 1)
- SMOC2 (SPARC related modular calcium binding 2)

Genes annotated directly: enables, IEA (27):
ADAMTS1, ADAMTS15, ADAMTS5, APLP1, APLP2, APP, BMP4, BMP7, CCDC80, CHRD, COL23A1, COL5A3, CRISPLD2, FBLN7, H1-1, HSD17B12, LRPAP1, MSTN, PLA2G2D, PTCH1, PTPRC, RPL22, RSPO2, RSPO3, TWSG1,
VTN, ZNF207

Genes annotated directly: enables, IBA; IEA (5):
- BSPH1 (binder of sperm protein homolog 1)
- CCN2 (cellular communication network factor 2)
- ECM2 (extracellular matrix protein 2)
- IMPG2 (interphotoreceptor matrix proteoglycan 2)
- PRELP (proline and arginine rich end leucine rich repeat protein)

Genes annotated directly: enables, ISS; IEA (6):
GREM2 POSTN PTPRS RTN4R RTN4RL1 TNXB

Shown not to apply (1):
- HDGF : enables, IDA PMID:26845719

Complexes and other annotated entities (2):
- Vascular endothelial growth factor A complex: enables, IDA PMID:15001987
- Complement factor H complex: enables, IPI PMID:20378178
